importin-alpha family protein binding
Sus scrofa, Gene Ontology annotations

Binding to a member of the importin-alpha family.

Identifier: GO:0061676
Parent terms: is a protein binding
Aspect: molecular function
Evidence codes: IEA electronic annotation

Genes annotated directly: enables, IEA (8):
- CDADC1 (cytidine and dCMP deaminase domain containing 1)
- DESI1 (desumoylating isopeptidase 1)
- DHX9 (DExH-box helicase 9)
- EI24 (EI24 autophagy associated transmembrane protein)
- GOLGA2 (golgin A2)
- KPNB1 (karyopherin subunit beta 1)
- RB1 (RB transcriptional corepressor 1)
- TPX2 (TPX2 microtubule nucleation factor)
